Ep-cc, Blood
Homo sapiens, singleCellBase

Papers: Somatic mutations and cell identity linked by Genotyping of Transcriptomes
Tissue: Blood

Markers, PMID 31270458 (1):
ITGA2B
